Set: toll-like receptor 9 signaling pathway
Species: Homo sapiens
Database: Harmonizome dataset GO Biological Process Annotations 2015
Description: Any series of molecular signals generated as a consequence of binding to toll-like receptor 9. (Gene Ontology, GO_0034162)
Link: http://amigo.geneontology.org/amigo/term/GO:0034162
Set type: biological process

Genes (71):
ELK1 IKBKG DUSP4 NOD1 RPS6KA3 PELI1 PIK3AP1 FOS PPP2R5D DUSP3 UNC93B1 PIK3C3 MAPK10 UBA52 MAP3K7 MAPK7 MAPK14 CDK1 RPS6KA2 MAP2K7 NFKB1 TLR8 TAB2 CREB1 NFKBIB
IRAK4 MAPK1 UBC MAP2K4 IKBKB MYD88 RPS27A ATF1 TLR7 DUSP6 MAP2K1 MAP2K2 IRAK2 MAPK3 IRAK1 TAB1 PELI2 UBE2N IRF7 NFKBIA RPS6KA5 MAPKAPK3 TNIP2 NFKB2 PIK3R4
JUN MAP3K1 MAP2K6 RPS6KA1 RIPK2 DUSP7 MEF2A ATF2 MEF2C TRAF6 TLR9 RELA MAP2K3 MAPK8 MAPK9 NOD2 MAPKAPK2 TAB3 UBB MAPK11 CHUK
